# glycerol-3-phosphate metabolic process (GO:0006072)

Organism: Rattus norvegicus
Source: miEAA, GO Annotations indirect mature

microRNAs (1):
- rno-miR-214-3p
